# susceptibility to natural killer cell mediated cytotoxicity (GO:0042271)

Organism: Mus musculus
Source: miEAA, GO Annotations indirect mature

microRNAs (7):
mmu-miR-126a-5p, mmu-miR-15a-5p, mmu-miR-16-5p, mmu-miR-17-5p, mmu-miR-181a-5p, mmu-miR-301b-3p, mmu-miR-7b-5p
